14755241-Table2a
Homo sapiens, Harmonizome dataset GeneSigDB Published Gene Signatures

Study: PMID:14755241
Link: http://genesigdb.org/genesigdb/signaturedetail.jsp?signatureId=14755241-Table2a
Set type: PubMedID
Association: gene-PubMedID associations by PubMedID of publication reporting gene signature
Measurement: association by data aggregation

Genes (46):
CTNND2 GSTZ1 POLE PIK3R2 JAG2 ADCY1 SCG5 KCNN1 MAPK3 PASK PCSK2 RFC5 TROAP MCM3 DCX SHMT1 CDK2AP1 CXCR4 CPE IGHG3 MADD FGF12 CACNB3 PTPRZ1 CLCN5
HGS CDKN2D PKD1 SORL1 TP73 SLC1A4 PPP2R5B SNAP25 LPAR2 CHRNB2 DUSP8 GRK2 DDR1 SPINT2 CDK5R1 JUP MARCKSL1 BTG2 RPS6KA1 INSIG1 NTN3
